Organism: Homo sapiens
Source: Human Phenotype Ontology gene annotations

Genes with this phenotype in their diseases (13):
- F5 (coagulation factor V): Budd-Chiari syndrome (ORPHA:131, occasional)
- PTPN22 (protein tyrosine phosphatase non-receptor type 22): Giant cell arteritis (ORPHA:397, occasional)
- STK11 (serine/threonine kinase 11): Peutz-Jeghers syndrome (ORPHA:2869, occasional)
- P4HA2 (prolyl 4-hydroxylase subunit alpha 2): Giant cell arteritis (ORPHA:397, occasional)
- IL12B (interleukin 12B): Takayasu arteritis (ORPHA:3287, occasional)
- HLA-B (major histocompatibility complex, class I, B): Giant cell arteritis (ORPHA:397, occasional); Takayasu arteritis (ORPHA:3287, occasional)
- CALR (calreticulin): Budd-Chiari syndrome (ORPHA:131, occasional)
- MEFV (MEFV innate immunity regulator, pyrin): Familial Mediterranean fever (ORPHA:342, occasional)
- HLA-DRB1 (major histocompatibility complex, class II, DR beta 1): Giant cell arteritis (ORPHA:397, occasional)
- MLX (MAX dimerization protein MLX): Takayasu arteritis (ORPHA:3287, occasional)
- B2M (beta-2-microglobulin): Variant ABeta2M amyloidosis (ORPHA:314652, occasional)
- TEK (TEK receptor tyrosine kinase): Blue rubber bleb nevus syndrome (ORPHA:1059, occasional)
- JAK2 (Janus kinase 2): Budd-Chiari syndrome (ORPHA:131, occasional)

Phenotype: Gastrointestinal infarctions
Identifier: HP:0005244
Synonyms: Death of digestive organ tissue due to poor blood supply; GI infarctions
Parent terms: is a Functional abnormality of the gastrointestinal tract
